Disease: autosomal recessive spinocerebellar ataxia 15
Species: Homo sapiens
Database: Alliance of Genome Resources disease annotations
Description: An autosomal recessive cerebellar ataxia that has material basis in homozygous mutation in the RUBCN gene on chromosome 3q29.
Identifier: DOID:0080057
Synonyms: Salih ataxia; SCAR15
Parent terms: is a autosomal recessive cerebellar ataxia
Evidence codes: IAGP association of genotype and phenotype

Associated genes (1):
- RUBCN (rubicon autophagy regulator): implicated, IAGP
